GO term: membrane bending
Species: Candida parapsilosis CDC317
Database: Gene Ontology annotations
Description: A membrane organization process resulting in the bending of a membrane.
Identifier: GO:0097753
Parent terms: is a membrane organization
Aspect: biological process
Evidence codes: IEA electronic annotation

Genes annotated directly (1):
- HOF1 (formin-binding protein): acts upstream of or within, IEA
